Organism: Caenorhabditis elegans
Source: Gene Ontology annotations
Aspect: biological process
Further genes annotated only to more specific terms: 407
Evidence codes: IGI genetic interaction; IMP mutant phenotype

Genes annotated directly (4):
- lat-1 (Latrophilin-like protein 1): involved in, IGI with ten-1 PMID:22938866; IMP PMID:22938866
- orai-1 (Protein orai): involved in, IMP PMID:17376526
- drsh-1 (Ribonuclease 3): involved in, IMP PMID:15531879
- ten-1 (EGF-like domain-containing protein;Teneurin-1;Tox-GHH domain-containing protein): involved in, IGI with lat-1 PMID:22938866; IMP PMID:22938866

GO term: sexual reproduction
A type of reproduction that combines the genetic material of two gametes (such as a sperm or egg cell or fungal spores). The gametes have an haploid genome (with a single set of chromosomes, the product of a meiotic division) and combines with one another to produce a zygote (diploid).
Identifier: GO:0019953
Parent terms: is a reproductive process
Child terms with annotated genes: gamete generation (267); mating (1); fertilization (26); meiotic cell cycle (178)
